Organism: Mus musculus
Source: Enrichr library ENCODE Histone Modifications 2015
Set type: genes marked by a histone modification in a cell type, from ChIP-seq
Resource: http://genome.ucsc.edu/ENCODE/downloads.html

Genes (2000):
Pias2 Tnfsf14 H2bc6 Rcbtb1 Vps37a Stambpl1 Pusl1 U2af1l4 Upf3a Rnf170 Tshz1 Syncrip Mitd1 Prdx1 Bin2 Nnt Zfp60 Hemk2 Camta2 Mpzl3 Zfp3 Hcls1 Arsg Gm11201 Fam120c
Hdhd2 5730408K05Rik Clptm1 Smim30 Dctn4 Rprd2 Cdc42 Il10rb Slc25a38 Chordc1 Sec61g Cyb5d2 Ndufv3 Mapk11 Map2k7 Ppm1b Tbl1x Sharpin Rnf41 Ube2g2 Bloc1s6 Uxt Rpp21 Brwd1 Rilpl2
Calm1 Eif3a Pak2 Emd Mgat5 Zfp408 Trim24 Snrpa Erap1 Dus3l Zfp607a Zfp770 Appbp2 Tmem62 Rnf6 Rpl39 Zfp605 Cetn3 Tefm Cox15 Zfp407 4931440J10Rik Map3k11 AU019823 Mns1
Cd3e Txlnb Map3k7 Gtf3c6 Parp4 Ptbp1 Cd2ap St8sia4 Armc6 Tmem147 Arhgap27os3 Etv3 Stamos B230217C12Rik Idnk Zfp668 Dusp1 Ppp4r3a Pmm2 Dhps Tent4b 2810021J22Rik Ezr Csde1 Myo1c Nmi
Uqcrc2 Pih1d2 Nudcd3 Kat7 Gmip Med11 Akt1s1 Tgs1 Psmd5 Anxa5 Armc9 Zfp266 Klf10 Phf6 Pex3 Slc25a25 Zfp414 Ly96 Smg9 Setd4 Eef1akmt2 Rnase10 H2-Oa Ino80c Apc
Clhc1 Pcid2 Il2rg 1700113A16Rik Ets2 Dtwd1 Hikeshi Gm15471 Jmjd7 Tmc8 C87436 Tcp11l2 Mir24-2 Phb2 Tmem128 Fermt3 AI987944 Tor1aip2 Ubald1 Hnrnpd Zfp874b Rab10 Dync1h1 Trmt10c Bfar
Lmo4 Bcl7a Aagab Ccdc97 Xpnpep3 Mettl8 Rab3gap1 Nck1 Cdkl3 Tespa1 Trmo Bag6 Sdf4 Zfp764l1 Slc25a43 Selenop Zfp444 Nrf1 Arel1 Nup50 Galnt1 Mir5136 Themis Dop1a Dis3l
Arhgap1 Cry1 Tfam Zfp961 Panx1 Tspan13 Gbp7 Cd96 Actr6 Med14 Tmco1 Hnrnpu Eme1 Chrac1 Itfg2 0610040B10Rik Hnrnph3 Syvn1 Oga Acly CYHR1 3110001I22RIK Cct7 Tnfsf8 Fbxo8
Nmnat3 Uvssa Cldn4 Pfn1 Rbm4b Serpinb6a Larp7 Tmco4 Ptcra Pgghg Aff4 Hmgb2 Rpl36 B230219D22Rik Gabpb2 Slc12a6 Gm11529 Ubqln2 Zfp273 Zfp280c Zdhhc15 Rinl Rpph1 Pi4kb Glg1
Pisd-ps3 Dnase1l1 Vps52 Glb1 Mir484 Pstpip1 Vamp1 Tspan14 Srp19 Zup1 Poldip3 Ppp2r2d Dact2 Ptar1 Kif5b Ppil2 B930059L03Rik Ddx3y Opa3 Cd28 Gm19705 Zfp91 Igtp Sugp2 Ebag9
AI607873 Map3k10 Wwp2 Arl2 Ndufs7 C920021L13Rik Ddx42 Bet1l BC020402 Mpst Zcrb1 Smcr8 Gzma Cs Tprkb Lonp2 Mif4gd Pgap3 Pgrmc1 Arhgdia Gm9958 Vps36 Rag1 Fam50a Tubb4b
Tacc1 Dph5 Cnppd1 Polr2b Vasp Trat1 Arhgap11a Gt(ROSA)26Sor Pfkp Exosc10 Akt2 Hsd11b1 Vangl2 Zfp160 Aco2 Dhx34 Hnrnph1 2810408A11Rik Gopc Itm2b Pspc1 Anp32e H2ac25 Ptrhd1 Scn2b
Usp11 Mnt Arhgef3 Vcf2 Klhl6 Caprin1 4833420G17Rik Rwdd2b Capza1 Eola1 Atraid Pdap1 Pole4 Setdb2 Tmem164 Mpp4 Nudt1 Cyren Cmtm6 Def6 Sox4 BC052040 Kdm4a Fbxl14 Atp5mc3
Zfp422 Spef2 Galnt7 Nrde2 Iqgap2 Pex12 Naca 2010109A12Rik Emsy Coasy Dock2 Rnf34 Lcmt2 Pten Klhl20 Bccip Srpk2 Hnrnpc Pafah1b3 Ccdc107 Zfp740 Rnf111 Cep83os Ppp4r3b Ice2
Tmem33 Yme1l1 Galk1 Il17re Zfp524 Gpr108 Timm17b Rbm12 Poln Ube2g1 Ddx5 Cep19 Top3a Xpr1 Syk Zfp458 Papola Ttc17 Ythdc2 Btd Gimap8 Hdac7 9330020H09Rik Stau1 Klhl4
Gosr2 Mtf2 Upf3b Tab1 Gm13031 Dapp1 Ggnbp2 Rbm27 Rhbdd3 Znrf2 AI462493 Ube4b Zpbp2 Exoc3 Tpra1 Resf1 Cpsf6 Zfp110 Adi1 Pold4 Hacl1 Mir1945 Mageb3 Eif1b Ptcd1
Zcchc9 Scaper Daxx Cpsf4 Ndufb11 Abt1 Arhgap18 STXBP3A Nup62 Lipa Lair1 Ncoa1 Cdc20 Spred2 Akirin2 Fundc2 Dnajc1 Zc3h7a Rab14 Cstf2 Cops7a Cd24a Cpsf2 Lrrc58 Iah1
Parp10 Abhd13 Ppp6r3 Atg12 2900060B14Rik Tspyl1 Bpgm Uros Rpl29 Nop53 Acyp1 Tmem71 Dok2 Tbck Mat2a Zfp868 Enoph1 Churc1 Pwp2 Cdkn2aip Gm2518 Trp53inp1 Pot1a Snx3 Ankrd50
Hmg20a Trmt112 Dcaf8 Chkb Zfp677 Atat1 U2af2 Zfp27 Nrbp1 Zyx Prorp Harbi1 Acap2 Ints9 Eif5a Cd1d1 Ube2d1 Dbf4 Zfr Etohd2 Tmem131l Borcs8 Sdf2 Sfpq Rad51c
Rhoh Psmg2 Spag7 Klhl24 Tasor Gm1976 Mr1 Rps9 Capn10 Adat2 Zfp39 Capn7 Dnajb6 Ss18l1 Mdm4 Cd6 Steep1 Rbm43 Fgfr1op2 Commd1 Sppl2a Nt5c3 Pqbp1 Myl12a Cln5
Pgbd1 Gga3 B2m Zfp24 Zfp963 Mir155 Lamtor1 Supt20 Exoc2 Idua Phf8 Mpdu1 Mapk1 I730030J21Rik Rhbdd1 Zfp64 Abcd1 Vma21 Sms Ubash3a Aebp2 Nosip Zfand2b Pkn1 Nrdc
Foxo4 Tmem240 Ppp1r10 Gtpbp3 Psmg4 Amz2 Dcun1d5 Pnpla7 Mettl3 Rnf38 Mtrf1l Kcnmb4 Oxnad1 Kbtbd2 C1galt1c1 Inpp5d Abce1 Rnf130 Hadhb Kansl2 Slfn8 Pwwp2a Sh3bgrl Fra10ac1 Ap5z1
Pigx Armc7 Pink1 Ddx56 Krit1 Synj2bp Tle4 Smc1a Man2c1 Suz12 Rgs1 Cul7 Il34 Taf12 Ctdsp1 Nanos3 Csnk2a1 Setmar 4921525O09Rik Ccdc166 Zfp866 Ptprc Nucleolin Nudt5 Spns3
Rnu11 H3f3b Ranbp2 Dedd Ccpg1 Scml4 Gfi1 Fam204a Psph Romo1 Map2k2 Slc16a5 Josd1 Zbtb45 Nagk Nudt14 Adam12 Sp140 Gm12191 Psmc3ip Ccdc47 Eaf1 Ptges3 Rheb Krcc1
Nfu1 Rnpc3 Raly Dbnl Ets1 B230217O12Rik Tmsb10 Tmem203 Nudcd1 Arpc4 5830428M24Rik 1700096K18Rik Apeh Med7 Rexo4 Tmc5 Cox10 Ammecr1l Commd6 1810024B03Rik Cul2 Ap4b1 Pisd-ps1 Cdc23 2410006H16Rik
Vim Cnot4 Atp2a3 Zfp438 Lppos Ap2b1 Slc16a6 Ppp1r12c Zc3h6 Gse1 Dctn6 Mief2 Cspp1 Zcchc8 Dram2 Fam13b Gprasp1 Slc35e2 Snw1 BC003965 Ikbke Irf2bpl Sugt1 Ahcy Plxdc2
Fbxo30 Rab19 C030034L19Rik Washc3 Gm6034 Csrp1 Tnrc6a Trim33 Cwf19l1 Slc33a2 Pced1a Dennd6a Xpo1 Hbp1 4930528A17Rik Zfp51 Pnp C1d Atf7ip Inafm1 Nyap1 Timm10b Atp13a1 Derl1 Fam78a
Socs1 Rraga Klhl42 Ttc5 Tex22 4930417O13Rik Prcp Tnfsf10 Hmgxb3 Mrps28 Zfp619 Gngt2 Glipr1 Nlrc3 Egln2 Vps16 Zfp526 Abi1 Sla Angptl2 Leng9 Itgb7 Was Ddrgk1 BC035044
Xpa Sh2b1 Myl6 Scyl3 Tsr1 H2-T24 Aak1 Rpl41 Nhej1 Msl3 Supt16 Ndfip1 Mkks Lsp1 Acot2 Zscan21 Pmf1 Zc3h12a Mtrex Pik3ip1 Fndc3a Gm20740 Adam10 Mphosph9 Yipf4
Prps2 Rnf214 Runx1 Atp1b1 Lsm2 Sumo2 Trp53inp2 H2ac8 Dnajb14 Ambra1 Lmbr1l Apbb1ip Suco Atm Polh Tuba1a Exosc3 H4c14 Zfp788 Slc3a2 Dek Pphln1 Tlr12 Hnrnpul2 Mettl28
Smdt1 Ccdc181 Mbd4 Snhg5 Arl6ip6 A230072C01Rik Trdmt1 Zfp563 Arf6 Tmem87a Mcrs1 Atp11b Gbp6 Nup205 Flt3l Ppp1r12b Ubr1 Arhgef9 Ywhaq Acot13 Phf7 Setd2 Rb1cc1 Abracl B330016D10Rik
Zdhhc17 Ppt1 Gm4598 Acbd5 Selenot Parp3 Lrrc56 Nelfa AI467606 Lman2 Eif3d Rps27l Tnk2 Mlst8 AI597479 Hint3 Oxsr1 2410002F23Rik A930015D03Rik Hddc2 Hnrnpa2b1 H2ac7 Zfp180 Snx30 Phf20l1
Ddx39b Mettl4 Nemp2 Ubtf Cd274 Gmeb1 Zfp672 Usb1 Hk1os Ndufaf3 Cdc50a Acaa2 Mzf1 Supt6 Nfx1 Ptprcap Capzb Atp6v0c Coxfa4 Hhat Alkbh8 Zdhhc9 Nfs1 Ift80 Septin6
Eed 4930481A15Rik Cenpo Lat Stam2 Slc35b4 Eef2k Cd52 Rsrc2 T2 Trim41 4833417C18Rik Mrpl18 Zdhhc5 Polr3g Wdr11 Fip1l1 H2-Aa Wnk1 Cyb5a Ddb2 Mrpl30 Slx1b Taok2 1700123O20Rik
Lmnb1 Aar2 Traf3ip2os1 Zfp715 Ddx11 Alg2 Rpl30 Klf13 Pabir1 Wdr5 Exosc8 Fyco1 Airn Eapp Sidt1 Hadha Mcoln3 Trip13 Gm13293 Tpr Zfp78 D330041H03Rik Tceanc Casp1 Slc4a2
Pdf Wdr12 Ctse Atad1 Atf4 Tnpo3 Commd8 Serinc1 Appbp2os Ubqln1 Abcb7 Brd9 Cbfb Luc7l Ddx19a Trim28 Plekhf2 Ribc1 Mob1a Zfp426 Sesn1 Tm9sf4 Ttc14 Ly6e Eloc
Mipol1 Dohh Glmn Trim65 Lax1 Zfp869 Sh3gl1 Pradc1 Sell Iftap Pitpnc1 Ssbp1 Noa1 Crlf3 Clk3 Tuba1b Unc13d Naa50 Papolg Gpr171 Tmem11 Rbm7 P2ry14 Med16 Dnaaf10
Scaf8 Ttc32 ADSS Acaa1a Magt1 Ppp2r5b Ubn1 Zfp617 Lst1 Tsc22d4 Fancc Asxl1 Thap7 Gimap7 Psd4 Fan1 Cr1l Klhl9 Zfp229 Neat1 Calcrl Cd3d Pak1ip1 Tgfbr2 Slc2a1
St7l Trim68 Trip12 Mastl Rad50 Trappc13 Mirt1 Slc9a9 Mppe1 Aff3 Snord49b Ccdc77 Gimap5 Ppp3r1 Zfp873 Catsper2 Mrpl51 Dph3 Arih2 Cnot6 Zfp809 Zc3h12b Azin1 Fbxl3 Bhlhb9
Sart3 Jakmip1 Srrt Pex2 Rpf1 Mix23 Dhx30 Hnrnph2 Pkm Ccdc12 Tmx3 Cops5 Itgav Zmat1 Snord42b Htatsf1 Upf2 Plekha4 Ankrd55 Tprg1l Usp5 Pih1d1 Zfp865 Atpsckmt Wdr41
Herpud2 Nsun3 Tmem107 Prps1l3 G3bp2 Sgf29 Mir5100 Slc9a8 Sec62 Il1rl2 Hnrnpk Ddx23 Usp14 Stpg2 Nsun4 A630001G21Rik Trim26 Tut1 Stap1 Flcn Gpr137 Ldha 0610039K10Rik A430090L17Rik Ppp1r3f
Rbm33 Commd5 Nde1 Gsk3b Traf3ip3 Ubxn2a Knl1 Nsg2 Slc14a1 Dennd6b Psip1 Mospd3 BC051628 Dido1 Zfp317 Nfat5 Trip4 Zfp369 Irf3 Bri3bp Acap3 BC049762 Anks1 Fam53c Stx5a
Zfp14 Tmem42 B3galt6 Tpd52l2 Iws1 Psmb9 Rnf115 2610306M01Rik Ndufa2 Ints13 Hspd1 Fam53b Dusp4 E130317F20Rik Ptpn2 Adat3 Fh1 Pisd-ps2 Lpxn Ttc19 St6gal1 Hsdl2 Trim34a 1810014B01Rik Prrg1
Septin1 Itpr3 Zfp748 Wdr44 Ubac2 Rmi1 Tmem223 Mtg1 Aldh16a1 Hmbox1 Ccnl1 Slc38a9 Dyrk1a Eny2 Sla2 Hnrnpm F8a Mogs Atxn10 Ccdc15 BC016423 Shoc2 Cep76 Gabarap Ube2r2
Ascc3 Msl2 Elob Rsf1 Flicr Dcun1d1 Fbxw11 Mapk6 Apbb3 B3gnt2 Tut4 Ube2k Pik3r2 Ndufs5 Mir1893 Stard3 Cdc42ep3 Tmem191 Mirlet7i Tram1 Aldh3a2 Hmgb3 Sf3b1 Tln1 Fam151b
Elp6 Ssb Ranbp9 Kdm6a Tmem140 2210016L21Rik Gm525 Nr1h2 Rnh1 Pml Sh3bp5l Rchy1 Dnai4 Gbp5 Prpf18 4930583K01Rik Eme2 Arhgef4 Nckap1l Dhx38 Dcaf11 Ythdc1 Ddx52 Yju2 2810001G20Rik
Zfp148 Itgal Ap5b1 Adk Snhg3 Clcn4 Pdcd2 Wtap Psma7 Lsm6 Abhd11 Poli Arhgdib D17H6S53E Mlh1 Parvg Mir181d Gnb1l Olfml3 Sdccag8 Mdm2 Zfp319 TAZ Cct6a Gtf2a1
Nol12 Cdk16 Dnajb4 0610030E20Rik Hacd3 Serpinb6b Zfp260 Cntrl Impdh1 Vamp8 Slc35a4 Scarna2 Scamp4 Fndc8 Ahdc1 Tomm70a Vars1 Gm5617 Zfp473 1700003D09Rik Tbc1d32 Mier1 Zhx3 Snx14 Zdhhc4
U05342 Cd69 Sf3a2 D5Ertd605e Slc25a53 Rsbn1 Ticam1 Med17 Zfp512b Il7 Mospd1 Wac Rpl23a Ccar1 Tbcc Afg1l Cyth2 Mir27a Paip2 Atf1 Atp5pf Cnot2 Pard6a Cdc42se1 Srgn
Btbd8 Helb Sumo1 C920006O11Rik Lcp2 Rasal3 Mei4 Mir1943 Wdr45 Gtpbp8 Usp1 Ppp2r1a Mak16 Puf60 BC030307 Rpl36a Phf21a Ptbp3 Man2a1 Tmem179b Tspan32 Polr3b Timmdc1 Zfp397 Zfp607b
Rps27a Tyw2 Carf Pcsk7 Gimap1 Celf1 Wars2 Abraxas1 Rgs14 Gtf3a Srsf7 Dhx29 Emg1 H2ac19 Wbp4 Gm16675 Inka2 Huwe1 Ctc1 Psen1 Smim7 Rnf139 Gabpb1 Babam2 Ccnt2
Sike1 5830432E09Rik Rnf103 Tlr4 Dusp11 Mrpl53 Cutc Zfp120 Gm20324 Slc10a7 Zfp518a Frat2 Cisd2 Rgl2 Tjp3 Zer1 Zfp68 Syne3 Garin3 Nol7 Armcx5 Pgm2l1 Ppp2r3c Cnbd2 Btaf1
Ifi35 Cdpf1 2810013P06Rik Acd Jak3 Prcc Hsh2d Ppp1cb Rasa1 Zfp52 Tcf25 Mga Azi2 Zfp54 Leprot Ccar2 Tspyl4 Rhog Zfp219 Prss57 Gm5129 Bnip3l Tpp2 Raf1 Ska2
Capg Rnf141 Leo1 Cops3 Prrc2c Prpf6 Ndufs4 Uspl1 Cd27 Pno1 Zswim7 Wdr82 Unk Cdkn1b Bud31 Thap2 Supt5 1810030O07Rik 4930509E16Rik Tmem50a Snrnp200 Pdcd11 Ap1ar D2hgdh Pnrc2
Gpank1 Anapc10 Dhrs7b Ppp2ca Hectd1 Ogfr Dnajc12 Ptp4a1 Tmsb4x Slfn1 Tnrc6c Il4i1b Lgals9 Phtf1os Ercc3 Ugcg Cbl Rfx3 Xkr5 Creb3 Ccdc59 Parp11 Slc25a14 Slc71a2 Rbck1
Ddx3x Xrn2 Nrros Amn1 Gm15545 Rptoros Ezh2 Fam120a 5730405O15Rik Arhgap35 Crtc3 Copa Tia1 Abcg3 1810009A15Rik Qrich1 Gphn Tubb5 Hmga1 Aptx Spata2 Epsti1 Rhot2 Mrpl27 Fadd
Ssr2 Birc3 P2ry10 Cox16 Dennd1a Cd247 Slc25a40 Cers5 Tgfbrap1 Cacybp Add1 Uba52 Tmem144 Oard1 Rmdn1 Tzmp1 Cd164 Erg28 Rps14 Mrm2 Ik Setd5 Stat6 Zfp280d BC024978
Cenpi Rpl31 AA388235 Ap4s1 Rcc2 Cab39l Coq7 Gbp11 Ppat AV051173 Mrps34 9930012K11Rik Ctdspl2 Snord104 Stt3b Herc6 Ythdf3 Ywhag Rock1 BC021614 Tmem86a Tcf12 Zfp26 Tmem106b Zbtb4
Mapk1ip1 P2rx4 Apex2 Phykpl Nvl Abcc10 Clk2 Bcl2l12 Cdk2 Tmppe Naa38 Srsf6 Cox7c Prdx6 Ncaph Zbtb8os Pip4p2 Mta2 A630089N07Rik Rela Mccc1 Gm12359 Ywhah Sesn3 Mblac2
Mir5131 Gga1 Chd2 Rabif Ppp1r15a Tmem186 Nfkb2 Mmut A330035P11Rik Vps26b Etaa1 Cd4 Gm5464 Zap70 Ubap2 Tcf3 Rnf19a 4930449E01Rik Fkbp1a Foxp1 AI316807 Jtb AW146154 Aven Icmt
Serinc3 Trim11 H3c4 Zfp212 Icam1 Mpnd Zfp300 Nfkbil1 4933407L21Rik Casc3 Cdc123 Ppp1cc Ccdc28b Aco1 Hp1bp3 Rab5a Phc1 Snx15 Snu13 Atf5 Pum2 Dbr1 Akap12 Ube2s Dhodh
Atxn2l Cdc14a 1700007L15Rik Man1a2 Arrb2 Dnajc9 Bzw1 Itgb3 Leng1 Junb Ric8b Septin7 Zfp384 Sec24c Tspyl3 Osgep Trpv2 Tmem216 Usp15 Patz1 Tgoln2 Slc30a6 Eif3e Rsl1 Lsmem1
Isg15 Slfn3 Zfp213 Faf1 Dars1 Agbl3 Mplkip Pagr1a Mapkapk3 Taf7 Zfp69 Elf1 Rbmx Tmco6 Saysd1 Dnajc5 Snrnp35 Stat1 Nub1 Vcpip1 Cpne1 Gemin6 Idh3g Hdlbp Dbi
Fcf1 Med12 Fbxo9 Hspb9 Tnks2 Slc37a2 Syf2 Ube3a Hmgcs2 Mars1 Tbrg1 Sap30 Thrap3 Dcps Kat5 Tmem230 9430014N10Rik Plcb2 Ptk2b St13 Rtf2 Rad18 Gm20750 Zfp638 Srsf4
Mllt11 Foxd2 Ubxn4 Rnf168 Gimap3 Ap3m1 Nlrp1a Anapc5 Vps72 Khdrbs1 Lonrf1 Rag2 2500004C02Rik Epm2aip1 Ralgapa1 Hspa4l Zfp958 Rbm10 BC031361 Topors B3galt4 Nufip2 Tbce Dock11 Sco2
Zfp696 Atp6v0a2 5430405H02Rik 3110040N11Rik Cyp2r1 Hnrnpa0 Zmym1 Smc4 Srsf2 Tbrg4 Rbm25 Brpf1 Insl5 Baz2b Pigl Med1 Nwd1 BC003331 Prdx5 Tmem221 Sltm Birc6 Ccdc71l Fanci A530088E08Rik
Ganab Psmg1 Rbm3os Actr10 Ssr4 Mre11a Xrcc5 Ube2m Anapc16 Mir150 Mindy1 Mbtps2 Gnl3l Irag2 Fbxo33 Cep250 Twf2 Epc1 Ccdc90b Ppp2r5a Osm Spr Otub1 Hilpda Sirt6
Zfp94 Timm22 Cnnm3 Tlr7 4632427E13Rik Irgm2 Nat8f1 Ykt6 2900076A07Rik Ino80dos 2310011J03Rik Zfp949 Herpud1 Trip11 Prdm15 Bcl2l13 Cdc73 Ifnar1 Plxnd1 Ywhab 1700120C14Rik Ascc1 Rnf5 Ctla4 Tacc3
Hnrnpf Atrx Dguok Alg5 Phtf1 Nhlrc3 Apex1 Cd7 Ermp1 Stkld1 Nedd1 Cyp4f13 Nedd9 Trpm7 Fancf Zbed5-ps Smg5 Kbtbd7 Txk Iba57 S100a2 Il12rb1 Xaf1 Spice1 Pank2
Anapc15 Rufy1 Kdm5a Gimap6 Plekhj1 Nop56 Gars1 Ctso Foxd2os Mir3074-2 Ado Irf1 Gm16062 Tmem40 Serpinb9 D16Ertd472e Cox7b Tnfrsf18 Myo1g Yipf6 Slamf1 Cert1 Srd5a3 Vrk3 Tspo
Emc10 Scfd1 Tnk2os Itga4 Rps6 Myo1f Fbxl12os Tdp1 Tmem19 Fubp1 Zc3hav1 1810062G17Rik Usp48 Rasgrp1 Cpsf3 Uba7 Vamp2 Akr1b10 Trmu Cnot6l Pcnx3 Mob4 Mef2a Ppcdc Ncapd3
Gtf3c2 Eif4h B9d2 Tsacc Khk Mon1b Tex261 Ppp1r11 Zfp1006 Msh6 Mcat Gm14023 Echdc1 Usp47 Vav1 Il9r Zfp84 Tmem14a Terf1 Zfp53 Ldhb Acp3 Snapc5 Cnbp Ppip5k2
Ntan1 Atp5mf Dusp28 Pdk1 Antkmt Nab2 Cwf19l2 Kif20a Seh1l Ecm1 Zfand5 Mbd1 Zswim3 BC023829 Tm9sf3 Ewsr1 Matr3 Gbp2 Bub1b Slc5a6 Lyrm2 Frat1 Fam174c Polg2 Slc35a5
Ccnt1 Oas3 Zfp780b Gm5111 Psma3 Mzt2 Gpr174 Tmem14c 2610206C17Rik Prr12 Id3 Cd226 Ap3s1 Srsf5 Wdr73 Gm6787 Cse1l Exo5 Slc9a6 Top2b Smad7 Tnfaip3 Lig4 Dennd1b Uqcrq
Rab1b Grap Slc6a19os Rmc1 Pdcl Ppil3 Bltp1 Akap13 Itgb1bp1 Rack1 Ripk1 Tmem138 Cox18 Rab2a Ifi27 H2bc7 Pglyrp2 Tinf2 Mvp Gdi1 Emb Lclat1 Lrrc61 Exo1 Med13l
Atp8b2 Rtp4 Fam216a Cnp Parail Thoc1 Ube2d2a Vaultrc5 A330069E16Rik 2310010J17Rik Sh2d1a Cmpk1 Cfap418 Sp3 Pdik1l Gm4013 Prpf4b Cyba Polr3c Crcp Zkscan14 Ankib1 Ap5m1 Clec2i Tsnax
Lats1 Thap6 Vps26c BC053749 Pgk1 Zfp825 Psmb1 Tut7 Mylpf Gm16023 Yy1 Mrpl33 Peli1 Spdl1 Purb Tgoln1 Rrad B3gat3 Mettl25 Enox2 G6pdx Fam193b Arhgap30 Ndrg2 Xtbd1
2810002D19Rik Atp6v0c-ps2 Cdt1 Retreg2 Lck Odf2l Tigd2 Letm2 Rbm6 Fhl4 Ctdsp2 Ints12 Parp2 Itprip Aimp1 Rab33b Zrsr2 Isg20 Wdr55 Cdyl2 Top3b Nek11 LOC100503496 Il7r Haus3
Glcci1 Atg10 Zmynd8 Rps29 Pex7 Hsd17b11 Stmp1 Acp5 BC029214 Tmem68 Birc5 Trappc6b Hdac2 Rbm26 Slx4ip Nfkbia Scarna17 Fam168b Rbm15 Card11 Ttll5 Zbtb11 Dhcr7 Ftsj1 Ccdc88b
Gnb2 Xrn1 Ccni Tcaim Leprotl1 Pcbd2 Il27ra Arhgap25 Zfp207 Cnr2 Tex9 Tap1 BC090627 Snx5 Rpp14 H2bc3 Mapkapk5 Lhfpl1 Orc5 A930005H10Rik Dcph1 Cwc25 Aste1 2010320M18Rik

Gene list: H3K27ac thymus mm9
